# macrocephaly-autism syndrome

Organism: Mus musculus
Source: Rat Genome Database disease ontology annotations
Evidence codes: IAGP association of genotype and phenotype; ISO sequence orthology

A syndrome characterized by macrocephaly, facial phenotypes including square outline with frontal bossing, 'dished-out' midface, biparietal narrowing, and long philtrum, developmental delay and autism that has material basis in heterozygous mutation in the PTEN gene on chromosome 10q23.

Genes annotated directly (2):
- Pten (phosphatase and tensin homolog): IAGP from MouseDO; ISO from OMIM; ISO from ClinVar PMID:10234502; 2 more
- Wdfy3 (WD repeat and FYVE domain containing 3): ISO from ClinVar PMID:32720330

Identifier: DOID:0060867
Synonyms: autism spectrum disorder (ASD) with macrocephaly; autism spectrum disorder and macrocephaly; macrocephaly-intellectual disability-autism syndrome
Parent terms: is a autosomal dominant disease; is a autistic disorder; is a syndrome; is a Facies; is a Macrocephaly
